FER (FER tyrosine kinase)
Homo sapiens, KEA3, mentha library

Content: binding partners from mentha

Interacting proteins (26):
CRK, CDC37, DNM1, HSP90AA1, CTNNB1, DNM2, DNM3, NXF1, EGFR, NSF, PPP1R7, CTTN, LIMA1, TMF1, ABI1, HSP90AB1, FER, CDH1, PIK3R3, PKM, ERBB3, ARC, FYB1, ERBB2, PIK3R1,
KCTD4
